# hsa00260 Glycine serine and threonine metabolism

Organism: Homo sapiens
Source: miEAA, miRWalk Pathways mature

microRNAs (34):
- hsa-let-7a-5p
- hsa-miR-1-3p
- hsa-miR-106b-3p
- hsa-miR-107
- hsa-miR-122-5p
- hsa-miR-1229-3p
- hsa-miR-124-3p
- hsa-miR-125b-5p
- hsa-miR-1260b
- hsa-miR-132-3p
- hsa-miR-149-5p
- hsa-miR-155-5p
- hsa-miR-16-5p
- hsa-miR-186-5p
- hsa-miR-192-5p
- hsa-miR-193b-3p
- hsa-miR-197-3p
- hsa-miR-215-5p
- hsa-miR-22-3p
- hsa-miR-26b-5p
- hsa-miR-296-3p
- hsa-miR-324-5p
- hsa-miR-331-3p
- hsa-miR-335-5p
- hsa-miR-342-3p
- hsa-miR-423-3p
- hsa-miR-484
- hsa-miR-504-5p
- hsa-miR-615-3p
- hsa-miR-652-3p
- hsa-miR-92a-3p
- hsa-miR-93-3p
- hsa-miR-940
- hsa-miR-99a-5p
